dUMP kinase activity
Mus musculus, Gene Ontology annotations

Catalysis of the reaction: ATP + dUMP = ADP + dUDP.

Identifier: GO:0120136
Synonyms: ATP:dUMP phosphotransferase activity; deoxyuridine monophosphate kinase activity; dUMP-kinase activity
Parent terms: is a deoxynucleoside phosphate kinase activity, ATP as phosphate donor
Aspect: molecular function
Evidence codes: IEA electronic annotation; ISO sequence orthology

Genes annotated directly (2):
- Cmpk2 (cytidine/uridine monophosphate kinase 2): enables, ISO; IEA
- Cmpk1 (cytidine/uridine monophosphate kinase 1): enables, ISO
